Organism: Rattus norvegicus
Source: Alliance of Genome Resources disease annotations
Evidence codes: IEA electronic annotation

Associated genes (4):
- Nherf1 (NHERF family PDZ scaffold protein 1): implicated via orthology, IEA based on CG10939 (Dme), NHERF1 (Hsa)
- Nherf2 (NHERF family PDZ scaffold protein 2): implicated via orthology, IEA based on CG10939 (Dme)
- Nherf4 (NHERF family PDZ scaffold protein 4): implicated via orthology, IEA based on CG10939 (Dme)
- Pdzk1 (PDZ domain containing 1): implicated via orthology, IEA based on CG10939 (Dme)

Disease: hypophosphatemic nephrolithiasis/osteoporosis 2
A hypophosphatemic nephrolithiasis/osteoporosis that has material basis in heterozygous mutation in the SLC9A3R1 gene on chromosome 17q25.1.
Identifier: DOID:0080078
Synonyms: NHERF1-RELATED CONDITION; NPHLOP2
Parent terms: is a autosomal dominant disease; is a hypophosphatemic nephrolithiasis/osteoporosis; is a renal tubular transport disease
